Organism: Homo sapiens
Source: miEAA, NPInter precursor

microRNAs (2):
- hsa-mir-6838
- hsa-mir-222

microRNA set: ANKRA2
